Gene list: SYF2
Species: Homo sapiens
Database: Enrichr library huMAP
Set type: proteins that physically interact with the named protein or belong to its complex
Resource: http://proteincomplexes.org/

Genes (12):
- AQR (aquarius intron-binding spliceosomal factor)
- BCAS2 (BCAS2 pre-mRNA processing factor)
- BUD31 (BUD31 spliceosome associated protein)
- CCDC12 (coiled-coil domain containing 12)
- CDC5L (cell division cycle 5 like)
- CRNKL1 (crooked neck pre-mRNA splicing factor 1)
- CWC15 (CWC15 spliceosome associated protein)
- DHX8 (DEAH-box helicase 8)
- ISY1 (ISY1 spliceosome associated protein)
- PPIE (peptidylprolyl isomerase E)
- SNW1 (SNW domain containing 1)
- XAB2 (XPA binding protein 2)
